ABHD4
Homo sapiens, miEAA, NPInter mature

microRNAs (25):
hsa-miR-92a-1-5p, hsa-miR-30b-3p, hsa-miR-149-3p, hsa-miR-29b-1-5p, hsa-miR-873-5p, hsa-miR-769-3p, hsa-miR-765, hsa-miR-516b-3p, hsa-miR-1255b-5p, hsa-miR-19b-2-5p, hsa-miR-671-3p, hsa-miR-19a-3p, hsa-miR-4283, hsa-miR-1299, hsa-miR-548v, hsa-miR-198, hsa-miR-4284, hsa-miR-582-3p, hsa-miR-19b-1-5p, hsa-miR-548o-3p, hsa-miR-3126-3p, hsa-miR-675-3p, hsa-miR-759, hsa-miR-342-3p, hsa-miR-1275
